Disease: XFE progeroid syndrome
Species: Saccharomyces cerevisiae S288C
Database: Alliance of Genome Resources disease annotations
Description: A progeroid syndrome that is characterized by aged bird-like facies, lack of subcutaneous fat, dwarfism, cachexia and microcephaly and that has material basis in homozygous mutation in the ERCC4 gene on chromosome 16p13.
Identifier: DOID:0060590
Synonyms: XFEPS; XPF-ERCC1 Progeroid Syndrome
Parent terms: is a xeroderma pigmentosum; is a autosomal recessive disease; is a progeroid syndrome; is a Cockayne syndrome
Evidence codes: IEA electronic annotation

Associated genes (2):
- RAD10 (DNA repair protein RAD10): implicated via orthology, IEA based on Ercc1 (Mmu)
- RAD1 (ssDNA endodeoxyribonuclease RAD1): implicated via orthology, IEA based on ERCC4 (Hsa)
